right
Homo sapiens, Harmonizome dataset GeneRIF Biological Term Annotations

Right is a geometric modifier describing something which is to the right of the median of an organism or organism part, for example right arm. (Experimental Factor Ontology, EFO_0001659)

Set type: biological term
Association: gene-biological term associations from literature-supported statements describing functions of genes
Measurement: association by literature curation

Genes (134):
- ACE (angiotensin I converting enzyme)
- ADRA2B (adrenoceptor alpha 2B)
- AGT (angiotensinogen)
- AGTR1 (angiotensin II receptor type 1)
- APC (APC regulator of Wnt signaling pathway)
- APOE (apolipoprotein E)
- APP (amyloid beta precursor protein)
- AQP4 (aquaporin 4)
- AR (androgen receptor)
- ATP2A2 (ATPase sarcoplasmic/endoplasmic reticulum Ca2+ transporting 2)
- ATXN2 (ataxin 2)
- BCL2 (BCL2 apoptosis regulator)
- BDNF (brain derived neurotrophic factor)
- BMPR2 (bone morphogenetic protein receptor type 2)
- BRAF (B-Raf proto-oncogene, serine/threonine kinase)
- BRCA2 (BRCA2 DNA repair associated)
- CACNA1C (calcium voltage-gated channel subunit alpha1 C)
- CCN2 (cellular communication network factor 2)
- CCR2 (C-C motif chemokine receptor 2)
- CCR5 (C-C motif chemokine receptor 5)
- CDH2 (cadherin 2)
- CFC1 (cryptic, EGF-CFC family member 1)
- CHGA (chromogranin A)
- CHRNA4 (cholinergic receptor nicotinic alpha 4 subunit)
- CLCA1 (chloride channel accessory 1)
- COMT (catechol-O-methyltransferase)
- CRHR1 (corticotropin releasing hormone receptor 1)
- CRP (C-reactive protein)
- CTNNA3 (catenin alpha 3)
- CTNNB1 (catenin beta 1)
- DAO (D-amino acid oxidase)
- DAOA (D-amino acid oxidase activator)
- DES (desmin)
- DISC1 (DISC1 scaffold protein)
- DRD1 (dopamine receptor D1)
- DRD2 (dopamine receptor D2)
- DRD4 (dopamine receptor D4)
- DSC2 (desmocollin 2)
- DSG2 (desmoglein 2)
- DSP (desmoplakin)
- DTNBP1 (dystrobrevin binding protein 1)
- EDN1 (endothelin 1)
- EDNRA (endothelin receptor type A)
- EEF1A1 (eukaryotic translation elongation factor 1 alpha 1)
- ESR1 (estrogen receptor 1)
- FABP3 (fatty acid binding protein 3)
- FLNA (filamin A)
- FLT1 (fms related receptor tyrosine kinase 1)
- FMR1 (fragile X messenger ribonucleoprotein 1)
- FOXP2 (forkhead box P2)
- GAPDH (glyceraldehyde-3-phosphate dehydrogenase)
- GDF1 (growth differentiation factor 1)
- GJA1 (gap junction protein alpha 1)
- GJA5 (gap junction protein alpha 5)
- GLA (galactosidase alpha)
- GPR4 (G protein-coupled receptor 4)
- HAND2 (heart and neural crest derivatives expressed 2)
- HGF (hepatocyte growth factor)
- HMOX1 (heme oxygenase 1)
- HNRNPL (heterogeneous nuclear ribonucleoprotein L)
- HSPB1 (heat shock protein family B (small) member 1)
- HTR1A (5-hydroxytryptamine receptor 1A)
- HTR2A (5-hydroxytryptamine receptor 2A)
- IL6 (interleukin 6)
- ISM2 (isthmin 2)
- ITGA2 (integrin subunit alpha 2)
- ITGA3 (integrin subunit alpha 3)
- ITGB1 (integrin subunit beta 1)
- JUP (junction plakoglobin)
- KCNH2 (potassium voltage-gated channel subfamily H member 2)
- KCNQ1 (potassium voltage-gated channel subfamily Q member 1)
- KISS1 (KiSS-1 metastasis suppressor)
- KRAS (KRas proto-oncogene, GTPase)
- LIPC (lipase C, hepatic type)
- LMNA (lamin A/C)
- LMO4 (LIM domain only 4)
- MAOA (monoamine oxidase A)
- MIR146A (microRNA 146a)
- MIR147B (microRNA 147b)
- MKI67P1 (marker of proliferation Ki-67 pseudogene 1)
- MLH1 (mutL homolog 1)
- MMP2 (matrix metallopeptidase 2)
- MMP3 (matrix metallopeptidase 3)
- MMP9 (matrix metallopeptidase 9)
- MOSPD3 (motile sperm domain containing 3)
- MUC16 (mucin 16, cell surface associated)
- MYBPC1 (myosin binding protein C1)
- MYOC (myocilin)
- NHEJ1 (non-homologous end joining factor 1)
- NONO (non-POU domain containing octamer binding)
- NOS3 (nitric oxide synthase 3)
- NPPA (natriuretic peptide A)
- NPPB (natriuretic peptide B)
- NRG1 (neuregulin 1)
- OXTR (oxytocin receptor)
- PAH (phenylalanine hydroxylase)
- PCDH11X (protocadherin 11 X-linked)
- PCDH11Y (protocadherin 11 Y-linked)
- PCNA (proliferating cell nuclear antigen)
- PERP (p53 apoptosis effector related to PMP22)
- PHB1 (prohibitin 1)
- PITX2 (paired like homeodomain 2)
- PKP2 (plakophilin 2)
- PLN (phospholamban)
- PMEL (premelanosome protein)
- POLA1 (DNA polymerase alpha 1, catalytic subunit)
- PRKAR1A (protein kinase cAMP-dependent type I regulatory subunit alpha)
- PRRT2 (proline rich transmembrane protein 2)
- PTPN22 (protein tyrosine phosphatase non-receptor type 22)
- RELN (reelin)
- RXRA (retinoid X receptor alpha)
- RYR2 (ryanodine receptor 2)
- RYR3 (ryanodine receptor 3)
- SCN4B (sodium voltage-gated channel beta subunit 4)
- SCN5A (sodium voltage-gated channel alpha subunit 5)
- SERPINE1 (serpin family E member 1)
- SIGMAR1 (sigma receptor chaperone 1)
- SLC6A4 (solute carrier family 6 member 4)
- SLC9A1 (solute carrier family 9 member A1)
- SRSF1 (serine and arginine rich splicing factor 1)
- SRSF2 (serine and arginine rich splicing factor 2)
- STAT3 (signal transducer and activator of transcription 3)
- STON2 (stonin 2)
- THPO (thrombopoietin)
- TIMP1 (TIMP metallopeptidase inhibitor 1)
- TMEM43 (transmembrane protein 43)
- TP53 (tumor protein p53)
- TP63 (tumor protein p63)
- TRPM4 (transient receptor potential cation channel subfamily M member 4)
- TTN (titin)
- UHRF1 (ubiquitin like with PHD and ring finger domains 1)
- VDR (vitamin D receptor)
- XRCC4 (X-ray repair cross complementing 4)
- ZFPM2 (zinc finger protein, FOG family member 2)
